TG(14:1(9Z)/18:2(9Z,12Z)/20:2n6)
Homo sapiens, Harmonizome dataset HMDB Metabolites of Enzymes

Link: http://www.hmdb.ca/metabolites/HMDB48079
Set type: metabolite
Association: protein-metabolite associations by manual literature curation
Measurement: association by literature curation

Genes (34):
LIPC, MOGAT1, CPT1A, CPT2, LIPE, APOE, CEL, LIPF, LIPA, APOA5, CES1, PNLIP, MTTP, LIPG, P4HB, DGAT2, PNPLA4, MOGAT3, CPT1B, CETP, CD36, PNLIPRP1, APOA1, MOGAT2, DGAT1,
MGLL, APOA4, APOC3, PLB1, APOB, PNLIPRP2, SLC27A1, PNPLA3, LPL
